Disease: tyrosinemia type I
Species: Rattus norvegicus
Database: Alliance of Genome Resources disease annotations
Description: A tyrosinemia that has material basis in deficiency of the enzyme fumarylacetoacetate hydrolase resulting in an increase in fumarylacetoacetate which inhibits previous steps in tyrosine degradation leading to an accumulation of tyrosine in the body.
Identifier: DOID:0050726
Synonyms: FAH-RELATED DISORDER; hepatorenal tyrosinemia; hepatorenal tyrosinemias; hereditary tyrosinemia, type I; type I hypertyrosinemia; tyrosinemia type 1
Parent terms: is a tyrosinemia
Evidence codes: IEA electronic annotation; IMP mutant phenotype

Associated genes (1):
- Fah (fumarylacetoacetate hydrolase): implicated, IMP PMID:27510266; IMP PMID:29507093; IMP (Fah<em15Dlli-/->) PMID:27510266; 1 more | implicated via orthology, IEA based on FAH (Hsa), Fah (Mmu), fah-1 (Cel)
